Organism: Mus musculus
Source: miEAA, miRWalk GO mature

microRNAs (9):
mmu-miR-124-3p, mmu-miR-200a-3p, mmu-miR-30e-5p, mmu-miR-324-3p, mmu-miR-362-5p, mmu-miR-425-5p, mmu-miR-471-5p, mmu-miR-7b-5p, mmu-miR-9-5p

microRNA set: GO0030057 desmosome
